Organism: Homo sapiens
Source: Harmonizome dataset DepMap CRISPR Gene Dependency
Set type: cell line
Association: gene-cell line associations by sensitivity of cell line to gene knockdown
Measurement: relative cell proliferation

Genes (878):
ALDH1A1, PAX6, ASL, RBP4, TNFAIP8, RAD51AP2, ANGPT2, PRKD1, SALL1, HPDL, SPATA19, REPS1, MIER3, PTCHD1, GPBP1, THYN1, LUZP1, GLI3, PPP1R3B, VPS26B, CHRND, SEPTIN12, PTRHD1, BMP5, ZNF92,
AKAP6, TMEM266, EVPL, GPC4, SLC23A2, PID1, ABCA3, SH3BP4, ERBB4, GJA1, GRM7, GDPD1, RIMKLA, NTPCR, TLR4, RGMA, PLD1, CCDC157, BOK, RIPOR1, C3orf70, HSPH1, EDARADD, TKTL2, RTL10,
PXDNL, WDR13, SP8, NHERF4, DDB2, ADAM8, TUBA1A, ZSWIM6, FYN, ABCG4, GUSB, ADAMTSL3, TP53I3, MYCN, DAZAP2, ACAD8, NUB1, ITM2C, CDKN1A, C1QTNF5, OTOG, PLPPR3, CCN6, SLC66A3, DLX6,
GLIS3, GPATCH2L, PUM2, ZC3H7B, ADRB1, NEU3, PPM1J, MARCKS, CCNO, ERC1, TEX26, ATG16L1, RASGRF2, CNNM2, SP9, RFX3, GUCY1A1, IGLL1, SSTR1, EPHA10, RASL11B, PRSS55, TMEM259, PDGFA, CLDN25,
KCNH2, ZNF135, PTBP3, VWA2, PPID, ITSN1, FBP1, PIK3IP1, CAMK2N2, PRTN3, CCND2, HAPLN3, GFRAL, ACTA1, C11orf87, BCL2L13, DNAJC28, MMP21, DLX5, LRIG2, ROPN1L, IZUMO4, LGALS8, ZSCAN18, FNDC1,
PRICKLE1, RFPL1, LAMC2, SPACA9, CPEB1, MTFP1, KCNK15, MSRA, SOX2, ALDH4A1, C22orf39, TMEM235, GADD45B, RFLNA, MOGAT1, TSHZ1, ANGPTL6, MPP4, ANGEL2, RILPL1, P4HTM, WFDC1, TMIGD2, SLC7A14, GALNT7,
GGACT, SLC25A18, ACADVL, FAM135A, EOLA2, ST14, ANO4, CAMKMT, KIF26B, JHY, UBA7, MTMR1, UEVLD, ITGA1, MAPK8IP3, HNRNPLL, IFNA7, CLDN11, B3GAT2, FBXO36, GPC1, GPR143, ZNF444, MAP3K7CL, USP33,
ECI2, GAB4, DSC1, CNTNAP3, FOXG1, RFX4, KCNH3, IL22RA1, SLC35F3, KLHL25, LIFR, SETD9, FAM174B, PAFAH2, ACTRT3, NT5C1B, MMP17, GLB1L3, ISG20, GLIPR1L2, GSDMD, ZNF799, ADPRS, SEPTIN4, ZCCHC4,
KIF1A, ACP4, CDH24, PLXNB1, F2, CNTN2, TRIB2, ARPC5, CRACD, SELENOM, SOX21, CBLN2, FZD9, CACNB2, MTHFD1L, DNAJC10, CABP7, UPP2, PRKCH, ALLC, PLB1, SLC30A10, CATSPERE, FETUB, ADAMTS8,
CHRD, TMEM255B, NME8, SEMA6B, HTR1F, TRIP12, RASL11A, AGT, FBRSL1, TMED3, PCGF5, DTD1, SH3BP2, POU3F2, NUDT10, ZNF750, WWC2, DOK6, DTD2, H4C7, ZNF417, AKIP1, LARP6, CIDEA, C10orf90,
ZSWIM5, PACSIN3, LRRC61, CLEC14A, KLHDC8B, MGST2, TPP1, RIT1, ARHGEF12, NICOL1, PDGFRA, CALHM3, RAB31, SRI, HPCAL1, MANEAL, TRMT61B, KCNS3, TMPPE, UNC80, IFT54, PTCH2, PNMA8B, VLDLR, FAM76B,
NCOA1, PGM5, TUBG2, SHE, ADCK2, KCTD7, NAGLU, ANO3, TBC1D10A, SCPEP1, TRIM60, TMEM62, PEX5L, HSPG2, TEX36, OR13H1, FBXO30, C1QC, TBX1, TBC1D32, CCDC50, TPP2, SNX22, ADAMTS20, C9orf43,
AKR7A3, SSTR5, ANKRD55, DACH1, SGCE, OAF, GZMA, CD164, HOXA9, PARD6A, MAP6D1, TENM1, BRD3, MPO, AKAP4, POMC, AIMP2, TMEM170B, ARMCX5, TMEM63C, PLA2G3, ANKMY1, RO60, SCMH1, FBP2,
LIMD2, ATP11B, OAS3, NEURL1B, KCNG4, SPIN1, GLIPR1L1, OVGP1, TGFB2, SOCS3, ECPAS, EFCAB3, AGXT, GRID2IP, TNNC2, GNA15, ALKBH7, ST8SIA3, FPR2, PRSS16, BAG1, IL34, KLK15, TBC1D12, MPV17,
FLRT1, IGF2BP2, SYTL3, ULK1, SIGLEC7, CDON, OBSL1, TM2D3, PADI3, CCDC24, ZNF616, ZNF784, ZSCAN32, DUS3L, DIRAS1, EDNRB, ALDH1A3, DMRTA1, FMC1, CA3, CD276, ZNF658, INKA1, CIMIP5, NRXN1,
TSSK2, ULBP2, RAP1GAP, MBIP, UPK2, DVL3, TLR2, ARHGAP9, ABCB5, NEU2, WDR6, MSANTD3, NEIL2, JAZF1, PSEN2, C16orf46, GFOD2, POFUT4, CHRNA10, IKBIP, ALPL, PNLIP, PPP2R2C, SLC4A1, AGTRAP,
FGFR3, FOXJ1, DSCAM, FMN2, BMP1, IGDCC3, OR2T10, APC, CDC42BPA, CPS1, SLC35F2, PPM1F, FRMD6, CLIC5, HYI, SLC35F1, NUTM2G, CASTOR1, LINGO3, NPM3, IGSF9B, KCNE1, NTSR2, RABGAP1L, CAPN9,
DRC8, GPRIN1, PCDHB2, LDOC1, TBCEL, ANKRD2, METTL25, MINAR1, FLNA, DRP2, RNF149, RGL4, AP3B2, OR6C70, F11, SAG, FGFBP3, KCNK9, TBC1D8, CLDN19, CENPB, ANO6, TMCO4, GPR155, FREM3,
GBX2, ZBTB45, TMEM53, UVSSA, PKD2L1, GPX1, TEK, HMGN1, SLCO3A1, PRUNE2, ZNF469, PYCR2, TAS2R14, ATP2B2, ENPP1, AIG1, FAS, HS3ST6, ACTL8, SERPINB7, FAM43B, SCARB1, SVOPL, ST18, AADAT,
SAMD3, FFAR4, UCKL1, MESP2, PRLHR, MLKL, IFFO1, TMEM256, HES6, FBN3, MCIDAS, BGN, SLC38A12, KLF11, CITED4, MAP3K21, PPP2R2B, DPPA5, TM2D2, WBP2NL, PRDX4, EFEMP1, SLC26A1, ZNF44, TRIM45,
WDR17, CLK1, ZDBF2, AP1S2, FLNC, MFAP4, LRRN3, ADAMTS15, SGTB, CATSPERT, TCF21, MRFAP1, KCNA3, LAMP3, VSNL1, GP5, CLTCL1, FAM174C, GGH, NLRP5, SNED1, DGCR6, MCHR2, ADRA1B, TRIM9,
UBE2QL1, CTLA4, ZNF8, NXNL2, SIL1, TSPAN3, TRIM35, LRRC75B, DLEC1, AK3, CD1D, PLSCR5, IL17RB, AOC1, GRIN3B, RNF34, REEP6, KCNJ13, FOXO3B, SEPTIN5, ADAMTS16, NPW, PDE6B, USP2, ABCA2,
ADCY3, EPCAM, SIK1, ZNF707, TYRP1, PCSK7, ZNF451, IL17RD, FUNDC2, LTBP3, GDF7, PAOX, RALGAPA1, C1QTNF8, LRIF1, DENND5A, ENDOV, NUDT16L1, BMPR1B, PDP1, PABPC1L, GOLGA1, SLC16A12, TEX11, TMEM143,
KDM4B, CIMIP2A, ZSCAN22, ELF4, ALX1, LSP1, CILK1, E2F7, BAG3, KANK1, OR5M3, CNPY4, DNHD1, SPECC1, SPIC, IFNL3, FSCN1, LENG9, PON2, AKR1A1, CDC42EP4, SLC15A4, ZNF169, CCL24, LPO,
MACROH2A1, LMOD3, PABIR2, STK32B, LRP2BP, EPS8L1, FBXO22, PYGO2, CDH16, ZNF544, LCN10, IL17D, ZNF787, EVA1B, FAM86B2, CASKIN2, BASP1, HLA-DPA1, CDC14B, SLC19A2, ATF7, PCDHB6, MTCL1, ZNF366, TAF4,
RHOC, TNS3, ASH1L, HES7, BDNF, LAYN, TCTN2, BMPR1A, EFNA3, CMC4, C1orf115, TLR9, SMAD4, FADS6, KCNK12, SNX18, SAXO2, AGAP3, MPPE1, TSPYL6, TJAP1, CEP128, INKA2, ZIC5, CCR6,
GCH1, ZNRF3, TRIP6, CDC20B, STING1, BICD1, CGAS, OR52N4, SNORC, TBL2, SPAG4, PPM1E, NUAK1, LRRC1, APC2, CDH6, BRI3BP, UBE2E1, ZNF304, KIR3DL1, MATK, SLC29A4, EEF1AKMT2, OPN1LW, FAM199X,
NEU1, EPYC, MYBPC2, URGCP, KDM5C, VSX1, TIMP3, FBXL14, ILKAP, OR2S2, FHIP2A, NOTUM, FAM229A, SP140, UQCR11, ZNF655, ALDOB, PDC, FBXL18, FAM185A, TRIM36, LETMD1, ZNF329, ZNF524, HAP1,
CIRBP, LRRC34, APLN, IGSF3, LRP4, RANGRF, ARSL, DIPK1C, DHX32, TEKT2, UQCC5, OR13C9, PLG, FBXO34, NLGN1, EML6, INSYN2A, NRG2, ACKR3, CCKBR, MPHOSPH9, CMC2, HOXC10, CEL, CNIH3,
HYAL2, TIGD4, GPSM2, NTMT2, SSC5D, MSTN, TMEM185B, FGF22, CARD9, CDH17, PDGFD, TGIF2LX, SAR1B, KLHL30, GZMK, ZMYND11, WEE2, NCOA3, PAN3, AXDND1, SLC34A3, FNDC3B, BRMS1L, CSMD1, ZC3H15,
PGPEP1L, TAFA3, FBXW8, FSTL3, MYH11, SDC2, SORCS3, MFSD1, DPP7, AKAP8, METTL27, MZT2A, RGS10, CXorf65, VRTN, DDI2, KMT2A, KRTAP12-1, C2CD4C, DOCK11, LACTB2, PEAK3, RNF103, ZBTB22, TCTN3,
TEKTIP1, ACBD3, DTNBP1, ST6GALNAC5, PER2, CCDC171, GPX8, ATAD2B, ACSL1, CCDC81, INVS, H1-2, VSTM1, DCAF4L2, PRKCG, VAT1, PRRC2C, MMP11, BTBD1, D2HGDH, TMEM245, WDPCP, FAM76A, PI16, CPLX3,
SYTL1, PXDC1, RIGI, NOCT, PDE7B, DISP1, PGAP6, ZNF416, INPP4B, ADGRG4, CFAP77, NLRP10, SIGLEC12, HTR3A, IRS2, TEPSIN, NRN1, SPATA16, NAXD, SCNN1A, DES, FAM131A, NME7, EPHB2, ANGPTL4,
NAGPA, AKIRIN1, GDAP1, SEL1L, IAH1, AP4S1, ANKRD9, LGALS3BP, HSD11B2, COL4A2, GYPE, SSC4D, FYCO1, P2RY6, RNF215, NUDT6, MYOM1, B4GALT5, HOXA7, C21orf91, CNTNAP3B, GCM2, TMC1, ADORA2A, SLC46A2,
UCK1, DNAAF2, TYRO3, ADAM20, SOWAHD, ZNF667, PNMA8A, MMP23B, MYF5, LRATD1, CSF2, MBLAC1, ASPNAT, ZNF600, MRFAP1L1, SLC36A3, MMD2, MTNR1A, ATP1B2, TMBIM1, ASIC1, EIF3L, GNA11, ADRA2A, ENOSF1,
FOXL1, POLL, CDH2

Gene list: KNS42
Glioblastoma cell line (Cancer Dependency Map)
Link: https://depmap.org/portal/cell_line/ACH-000622
